# negative regulation of DNA recombination at telomere

Organism: Homo sapiens
Source: Gene Ontology annotations
Aspect: biological process
Evidence codes: IEA electronic annotation; ISS sequence or structural similarity

Any process that stops, prevents, or reduces the frequency, rate or extent of genetic recombination within the telomere.

Genes annotated directly (1):
- TERF2IP (TERF2 interacting protein): involved in, ISS; IEA

Further genes annotated to more specific terms (1):
TERF2

Identifier: GO:0048239
Synonyms: down regulation of telomeric recombination at telomere; down-regulation of telomeric recombination at telomere; downregulation of telomeric recombination at telomere; negative regulation of telomeric recombination at telomere; suppression of telomeric recombination at telomere
Parent terms: is a negative regulation of DNA recombination; is a regulation of DNA recombination at telomere
Child terms with annotated genes: negative regulation of telomere maintenance via recombination (1)
